Organism: Rattus norvegicus
Source: Gene Ontology annotations
Aspect: biological process
Evidence codes: IBA biological aspect of ancestor; IEA electronic annotation; IEP expression pattern; ISO sequence orthology; ISS sequence or structural similarity

Genes annotated directly (10):
- Gnmt (glycine N-methyltransferase): acts upstream of or within, ISO | involved in, IBA
- Tcf7l2 (transcription factor 7 like 2): acts upstream of or within, ISO | involved in, IBA
- Cry1 (cryptochrome circadian regulator 1): involved in, ISO
- Pdk2 (pyruvate dehydrogenase kinase 2): involved in, ISS; ISO
- Insr (insulin receptor): involved in, IEP PMID:29896241
- Fbp1 (fructose-bisphosphatase 1): involved in, ISS; IEA; ISO
- Dgkq (diacylglycerol kinase, theta): involved in, ISO
- Acadm (acyl-CoA dehydrogenase medium chain): involved in, ISO
- Zfp692 (zinc finger protein 692): involved in, ISS; IEA; ISO
- Ogt (O-linked N-acetylglucosamine (GlcNAc) transferase): involved in, ISS; ISO

Genes annotated directly: acts upstream of or within, ISO (7):
- Foxo1 (forkhead box O1)
- Lep (leptin)
- Nln (neurolysin)
- Nr3c1 (nuclear receptor subfamily 3, group C, member 1)
- Ranbp2 (RAN binding protein 2)
- Sesn2 (sestrin 2)
- Slc35b4 (solute carrier family 35 member B4)

Further genes annotated to more specific terms (50):
- C1qtnf12 (C1q and TNF related 12)
- Gpt (glutamic--pyruvic transaminase)
- Stk11 (serine/threonine kinase 11)
- Tox4 (TOX high mobility group box family member 4)
- Adipoq (adiponectin, C1Q and collagen domain containing)
- Dgat2 (diacylglycerol O-acyltransferase 2)
- Sirt7 (sirtuin 7)
- Sirt1 (sirtuin 1)
- Hnf4a (hepatocyte nuclear factor 4, alpha)
- Hif1a (hypoxia inducible factor 1 subunit alpha)
- Wdr5 (WD repeat domain 5)
- Ep300 (EP300 lysine acetyltransferase)
- Oprm1 (opioid receptor, mu 1)
- Gck (glucokinase)
- Arpp19 (cAMP-regulated phosphoprotein 19)
- Ppp4r3b (protein phosphatase 4, regulatory subunit 3B)
- Il6 (interleukin 6)
- C1qtnf3 (C1q and TNF related 3)
- Prkaa1 (protein kinase AMP-activated catalytic subunit alpha 1)
- Mtcl2 (microtubule crosslinking factor 2)
- Nnmt (nicotinamide N-methyltransferase)
- Prkaca (protein kinase cAMP-activated catalytic subunit alpha)
- Erfe (erythroferrone)
- Prkag2 (protein kinase AMP-activated non-catalytic subunit gamma 2)
- Lepr (leptin receptor)
- Obp2a (odorant binding protein 2A)
- Mst1 (macrophage stimulating 1)
- Usp7 (ubiquitin specific peptidase 7)
- Kat2b (lysine acetyltransferase 2B)
- Prkag1 (protein kinase AMP-activated non-catalytic subunit gamma 1)
- Gcg (glucagon)
- Clk2 (CDC-like kinase 2)
- Sirt6 (sirtuin 6)
- Sik1 (salt-inducible kinase 1)
- Ptpn2 (protein tyrosine phosphatase, non-receptor type 2)
- Cyp2j4 (cytochrome P450, family 2, subfamily j, polypeptide 4)
- Supt20h (SPT20 homolog, SAGA complex component)
- Mup4l1 (major urinary protein 4 like 1)
- Nr0b1 (nuclear receptor subfamily 0, group B, member 1)
- Kat2a (lysine acetyltransferase 2A)
- Ppp4r3a (protein phosphatase 4, regulatory subunit 3A)
- Prkag3 (protein kinase AMP-activated non-catalytic subunit gamma 3)
- Ins2 (insulin 2)
- Ddb1 (damage-specific DNA binding protein 1)
- Serpina12 (serpin family A member 12)
- Ppara (peroxisome proliferator activated receptor alpha)
- Creb1 (cAMP responsive element binding protein 1)
- Pgp (phosphoglycolate phosphatase)
- Ppargc1a (PPARG coactivator 1 alpha)
- Ctdspl2 (CTD small phosphatase like 2)

GO term: regulation of gluconeogenesis
Any process that modulates the frequency, rate or extent of gluconeogenesis, the formation of glucose from noncarbohydrate precursors, such as pyruvate, amino acids and glycerol.
Identifier: GO:0006111
Parent terms: is a regulation of glucose metabolic process; is a regulation of carbohydrate biosynthetic process
Regulates: regulates gluconeogenesis
Child terms with annotated genes: negative regulation of gluconeogenesis (23); positive regulation of gluconeogenesis (33)
